box H/ACA snoRNP complex
Mus musculus, Gene Ontology annotations

A box H/ACA small nucleolar ribonucleoprotein complex located in the nucleolus that catalyzes pseudouridylation of ribosomal RNA residues. The complex is composed of four different core proteins that assemble onto a H/ACA guide RNA scaffold that identifies specific uridines in rRNA for modification during ribosome synthesis.

Identifier: GO:0031429
Synonyms: box H/ACA small nucleolar ribonucleoprotein complex; box H/ACA snoRNP pseudouridylase complex
Parent terms: is a box H/ACA RNP complex; is a nuclear protein-containing complex; is a catalytic complex; part of nucleolus
Aspect: cellular component
Evidence codes: IBA biological aspect of ancestor; IEA electronic annotation; ISO sequence orthology

Genes annotated directly (1):
- Nolc1 (nucleolar and coiled-body phosphoprotein 1): part of, ISO

Genes annotated directly: part of, IBA; ISO; IEA (4):
Dkc1, Nop10, Nhp2, Gar1
